Organism: Homo sapiens
Source: Gene Ontology annotations
Aspect: cellular component
Evidence codes: IBA biological aspect of ancestor; IEA electronic annotation

Genes annotated directly (3):
- RIPOR2 (RHO family interacting cell polarization regulator 2): located in, IEA
- MORN4 (MORN repeat containing 4): located in, IEA
- ESPN (espin): located in, IEA

Genes annotated directly: is active in, IBA (4):
- ABI1 (abl interactor 1)
- MYO15A (myosin XVA)
- ABI2 (abl interactor 2)
- ABI3 (ABI family member 3)

Further genes annotated to more specific terms (261):
TIAM2 MTTP NOS1AP MYO7B ADGRV1 CLRN2 CEACAM1 PLEC FSCN1 SYTL1 FARP1 SLC7A11 MPP1 CLIC4 CLCA1 FABP2 SYNE2 IGF2BP1 GRXCR1 MYO1C CDC42 RAPH1 RAPGEF3 CRB1 FOXA1
LCP1 TEK LPXN MYO1D HOMER2 DNALI1 CTNNB1 MYO5A FCHSD2 TRPV4 SLC10A2 ACTG2 DAG1 ELMOD3 MYO10 SVIL TPRN SLC38A4 ACTA2 IZUMO1R CA9 DEF6 SLC6A6 MYO1F SLC7A5
UBE2K RHOU ASAP1 HYAL2 CDH23 TGFB1 SH3PXD2B DNM2 MTM1 SH3GL1 AMN EPHA4 LY6G6D PDGFRA CDHR2 EXOC4 PTPRQ SH3PXD2A FZD9 DMD PLS1 SCIN SCN8A CALB2 LRRK2
CALB1 AQP5 MYO3B ARHGEF5 SPEF1 TSPEAR SCIMP MYO1G NGDN CIB2 PPP1R9B FMR1 PJVK PKHD1L1 SLC26A2 KITLG INPPL1 ACTA1 S100P AOC3 ATP6V1B2 AFAP1L1 TENM2 EPS8 ACTN2
ACP3 AMN1 ENPP7 LOXHD1 STRCP1 CLIC5 MYO1E UTRN SAMD14 CTTN WHRN STX4 PAFAH1B1 VASP WWOX MYO3A ITGA3 ABITRAM ITGAV PROM1 AP2A1 PDZK1 CXADR CD24 FSCN3
MUC20 KPTN SLC4A7 SPATA13 AMOTL2 DYNC1H1 TNS3 FGF13 OSBPL2 TBC1D10C KIF9 CD44 TJP1 TRIOBP PTPRH PDPN ATP6V1B1 HLA-G BIN2 ESPNL FLII NF2 CD302 GRXCR2 CLRN1
SLC27A4 DPEP1 ANGPT1 PODXL PTPN12 PDGFA BAIAP2 JAM3 TUBB3 CBLIF TPM4 BBS2 CDC14A EPHB1 CEACAM16 ANKRD24 SLC7A8 ENAH ERC1 PDZD7 FMN2 UNC5C DOCK4 FGD4 EZR
EPS8L2 ARF6 CALML4 GPM6A DYNC2I2 WDR1 MSN CUBN DCXR MYO7A SPN CFL1 ADAM8 TTYH1 TWF1 RUFY3 FERMT3 DOCK5 ATP6V1A ITGB1 CDHR5 MAP2 WASH3P FCRL3 PALM
VEZT TM4SF19 USH2A ARHGEF2 CDK5 ERMN STRC PCDH15 VCL CEACAM20 USH1C SRC MYO1A LHFPL5 MYO1B NLGN1 NHERF1 PIEZO1 STARD10 ADCY6 B4GALT1 UBE2Q1 TWF2 ANTXR1 ITGB3
APP SHTN1 HNRNPK ARAP1 CIB1 ARL4C DBNL PROM2 PIEZO2 MYO1H TBC1D10A VIL1 TMC2 PLEKHG6 ACTC1 ICAM2 IFT20 PPP1R9A ATP8B1 TMC1 FSCN2 GAP43 RHOC ADGRA2 OSBPL3
MYO6 OTOP1 IQGAP2 ANKS4B FLNA RDX PHLDB2 CD2AP FZD3 VCAM1 PALLD

GO term: actin-based cell projection
A cell projection supported by an assembly of actin filaments, and which lacks microtubules.
Identifier: GO:0098858
Parent terms: is a plasma membrane bounded cell projection; part of actin cytoskeleton
Child terms with annotated genes: podosome (41); microvillus (96); filopodium (105); stereocilium (64)
